Structure: prostate gland (part 2 of 2)
Species: Mus musculus
Database: Alliance of Genome Resources curated wild-type expression
Description: The prostate gland (pr) (TS:24-TS:28) is part of the urethra of male and part of the male accessory gland. Divided into layers (epithelium of prostate gland and peri-prostatic mesenchyme of prostate gland), developmental stages (prostate bud and prostate gland) and regions by location (anterior, dorsal, ventral and lateral). From TS:24-TS:27, the glands are called prostate buds, subdivided into anterior, dorsal (TS:24-TS:27) and ventral and lateral prostate bud (TS:25-TS:27). At TS:28, the prostate gland is divided into anterior, dorsal, ventral and lateral prostate gland.
Identifier: EMAPA:19287
Parent terms: is a male accessory gland; is a exocrine gland; part of urethra of male
Child terms with annotated genes: anterior prostate gland (168); dorsal prostate gland (40); lateral prostate gland (13); ventral prostate gland (62); vasculature of prostate gland (3); peri-prostatic mesenchyme (60); nerve of prostate gland (3); prostate gland dorsolateral lobe (66); prostate epithelium (112); prostate gland lobe (186); prostate gland smooth muscle (12); prostate stroma (7); prostate duct (3)
Aspect: anatomical structure

Genes expressed here, continued:
- Med24: (TS28, northern) PMID:12093747
- Med28: (TS28, knock-in reporter) PMID:24194600
- Meis3: (TS28, knock-in reporter) PMID:24194600
- Meltf: (TS28, RT-PCR) PMID:15716025
- Mettl28: (TS28, knock-in reporter) PMID:24194600
- Mex3b: (TS28, knock-in reporter) PMID:24194600
- Mgl2 (macrophage galactose N-acetyl-galactosamine specific lectin 2): (TS28, knock-in reporter) PMID:24194600
- Micos13: (TS28, knock-in reporter) PMID:24194600
- Mif4gd: (TS28, knock-in reporter) PMID:24194600
- Mims2: (TS28, knock-in reporter) PMID:24194600
- Mki67: (TS28, immunohistochemistry) PMID:9990064; (TS28, immunohistochemistry) PMID:18371946
- Mlc1: (TS28, knock-in reporter) PMID:24194600
- Mlh1: (TS28, knock-in reporter) PMID:24194600
- Mmgt2: (TS28, knock-in reporter) PMID:24194600
- Mmp15: (TS28, knock-in reporter) PMID:24194600
- Mmp16: (TS28, knock-in reporter); (TS28, knock-in reporter) PMID:24194600; 1 more
- Mmp17: (TS28, knock-in reporter); (TS28, RT-PCR)
- Mmp23: (TS28, knock-in reporter) PMID:24194600
- Mob2: (TS28, knock-in reporter) PMID:24194600
- Mplkip: (TS28, knock-in reporter) PMID:24194600
- Mpp2 (membrane protein, palmitoylated 2 (MAGUK p55 subfamily member 2)): (TS28, knock-in reporter) PMID:24194600
- Mpzl1 (myelin protein zero-like 1): (TS28, knock-in reporter) PMID:24194600
- Mrpl33 (mitochondrial ribosomal protein L33): (TS28, knock-in reporter) PMID:24194600
- Mrpl47: (TS28, knock-in reporter) PMID:24194600
- Ms4a3: (TS28, knock-in reporter) PMID:24194600
- Msmb: (TS28, knock-in reporter) PMID:24194600
- Msx3: (TS28, knock-in reporter) PMID:24194600
- Mtch2: (TS28, knock-in reporter) PMID:24194600
- Mthfd1: (TS28, knock-in reporter) PMID:24194600
- Mthfd2 (methylenetetrahydrofolate dehydrogenase (NAD+ dependent), methenyltetrahydrofolate cyclohydrolase): (TS28, knock-in reporter) PMID:24194600
- Mtmr1: (TS28, RT-PCR)
- Mtmr2: (TS28, knock-in reporter); (TS28, RT-PCR)
- Mtnr1b: (TS28, knock-in reporter) PMID:24194600
- Mustn1: (TS28, knock-in reporter) PMID:24194600
- Mybl2: (TS28, knock-in reporter) PMID:24194600
- Myg1: (TS28, RT-PCR) PMID:19014353
- Myof (myoferlin): (TS28, knock-in reporter) PMID:24194600
- Myrip: (TS28, knock-in reporter) PMID:24194600
- Naip1: (TS28, RT-PCR)
- Nampt: (TS28, knock-in reporter) PMID:24194600
- Nbr1: (TS28, knock-in reporter) PMID:24194600
- Nck1: (TS28, knock-in reporter) PMID:24194600
- Nckap1: (TS28, RT-PCR) PMID:19015308
- Nckap1l: (TS28, RT-PCR) PMID:19015308
- Ncoa1 (nuclear receptor coactivator 1): (TS28, knock-in reporter) PMID:24194600
- Ncoa4: (TS28, RT-PCR) PMID:20354146; (TS28, western) PMID:20354146
- Ncoa5: (TS28, knock-in reporter) PMID:24194600
- Ncoa7: (TS28, knock-in reporter) PMID:24194600
- Ndufc2: (TS28, knock-in reporter) PMID:24194600
- Nedd4: (TS28, knock-in reporter) PMID:24194600
- Negr1: (TS28, knock-in reporter) PMID:24194600
- Nepn: (TS28, knock-in reporter) PMID:24194600
- Nfil3: (TS28, knock-in reporter) PMID:24194600
- Nhsl1: (TS28, knock-in reporter) PMID:24194600
- Nin: (TS28, knock-in reporter) PMID:24194600
- Nkg7: (TS28, knock-in reporter) PMID:24194600
- Nkx3-1: (TS28, RNA in situ) PMID:22898663; (TS28, RNA in situ); 2 more
- Nmral1: (TS28, knock-in reporter) PMID:24194600
- Nmur1: (TS28, knock-in reporter) PMID:24194600
- Nnat: (TS28, northern) PMID:7556909
- Noc2l: (TS28, RT-PCR) PMID:16322561
- Nos1ap (nitric oxide synthase 1 (neuronal) adaptor protein): (TS28, knock-in reporter) PMID:24194600
- Notch1: (TS28, knock-in reporter) PMID:24194600
- Notch3: (TS28, knock-in reporter) PMID:24194600
- Npr3: (TS28, knock-in reporter) PMID:24194600
- Npsr1: (TS28, knock-in reporter) PMID:24194600
- Nr1d1: (TS28, knock-in reporter) PMID:24194600
- Nr1h3: (TS28, knock-in reporter) PMID:24194600
- Nr2c2: (TS28, knock-in reporter) PMID:24194600
- Nr3c1: (TS28, RT-PCR) PMID:30698747
- Nr6a1: (TS28, knock-in reporter) PMID:24194600
- Nras: (TS28, knock-in reporter) PMID:24194600
- Nsd3: (TS28, knock-in reporter) PMID:24194600
- Ntn4 (netrin 4): (TS28, knock-in reporter) PMID:24194600
- Ntsr1: (TS28, RT-PCR)
- Nub1: (TS28, knock-in reporter) PMID:24194600
- Nudt14 (nudix hydrolase 14): (TS28, knock-in reporter) PMID:24194600
- Nudt5: (TS28, knock-in reporter) PMID:24194600
- Nup133: (TS28, knock-in reporter) PMID:24194600
- Nup62: (TS28, knock-in reporter) PMID:24194600
- Nxn: (TS28, knock-in reporter) PMID:24194600
- Odf4: (TS28, knock-in reporter) PMID:24194600
- Olah: (TS28, knock-in reporter) PMID:24194600
- Orai1: (TS28, knock-in reporter) PMID:24194600
- Osr2: (TS28, RT-PCR) PMID:23872338
- Otoa: (TS28, knock-in reporter) PMID:24194600
- Otub1: (TS28, knock-in reporter) PMID:24194600
- Oxtr: (TS28, knock-in reporter) PMID:24194600
- P4hb: (TS28, knock-in reporter) PMID:24194600
- Padi6: (TS28, knock-in reporter) PMID:24194600
- Panx1: (TS28, knock-in reporter) PMID:24194600
- Panx2 (pannexin 2): (TS28, knock-in reporter) PMID:24194600
- Papln: (TS28, knock-in reporter) PMID:24194600
- Pappa: (TS28, RT-PCR) PMID:21586553
- Pappa2: (TS28, RT-PCR) PMID:21586553
- Pate2 (prostate and testis expressed 2): (TS28, knock-in reporter) PMID:24194600
- Patl1: (TS28, knock-in reporter) PMID:24194600
- Patz1: (TS28, knock-in reporter) PMID:24194600
- Pawr: (TS28, knock-in reporter) PMID:24194600
- Pcgf2: (TS28, knock-in reporter) PMID:24194600
- Pcnx3: (TS28, knock-in reporter) PMID:24194600
- Pcp4l1: (TS28, knock-in reporter) PMID:24194600
- Pcyt1a: (TS28, RT-PCR) PMID:12842190
- Pcyt1b: (TS28, RT-PCR) PMID:12842190
- Pde1b: (TS28, RT-PCR)
- Pde3b: (TS28, knock-in reporter) PMID:24194600
- Pde4dip: (TS28, knock-in reporter) PMID:24194600
- Pdk1: (TS28, knock-in reporter) PMID:24194600
- Pdk4: (TS28, knock-in reporter) PMID:24194600
- Pdpn: (TS28, knock-in reporter) PMID:24194600
- Pds5b: (TS28, RT-PCR) PMID:17652350
- Pdx1: (TS28, knock-in reporter) PMID:24194600
- Pdzd8: (TS28, knock-in reporter) PMID:24194600
- Peli1: (TS28, knock-in reporter) PMID:24194600
- Peli3: (TS28, knock-in reporter) PMID:24194600
- Penk: (TS28, knock-in reporter) PMID:24194600
- Pglyrp4: (TS28, RT-PCR) PMID:15177568
- Phf14: (TS28, northern) PMID:22730381
- Phf24: (TS28, knock-in reporter) PMID:24194600
- Phpt1 (phosphohistidine phosphatase 1): (TS28, knock-in reporter) PMID:24194600
- Pigo: (TS28, knock-in reporter) PMID:24194600
- Pigq: (TS28, knock-in reporter) PMID:24194600
- Pink1: (TS28, knock-in reporter) PMID:24194600
- Pip: (TS28, RT-PCR) PMID:12890565
- Pitrm1: (TS28, RT-PCR) PMID:19877269
- Pkd1: (TS28, knock-in reporter) PMID:24194600
- Pkd2l2: (TS28, knock-in reporter)
- Pkdcc: (TS28, northern) PMID:19097194
- Plat: (TS28, knock-in reporter) PMID:24194600
- Plcb4: (TS28, knock-in reporter) PMID:24194600
- Pld1 (phospholipase D1): (TS28, knock-in reporter) PMID:24194600
- Plekha8: (TS28, knock-in reporter) PMID:24194600
- Plpp3 (phospholipid phosphatase 3): (TS28, knock-in reporter) PMID:24194600
- Plpp6 (phospholipid phosphatase 6): (TS28, knock-in reporter) PMID:24194600
- Pmch: (TS28, knock-in reporter) PMID:24194600
- Pmepa1: (TS28, knock-in reporter) PMID:24194600
- Pmpcb: (TS28, knock-in reporter) PMID:24194600
- Pnck: (TS28, RNA in situ) PMID:10673339
- Podn: (TS28, knock-in reporter) PMID:24194600
- Podxl2: (TS28, knock-in reporter) PMID:24194600
- Polr1a: (TS28, knock-in reporter) PMID:24194600
- Polr1g: (TS28, knock-in reporter) PMID:24194600
- Pom121: (TS28, knock-in reporter) PMID:24194600
- Popdc1: (TS28, knock-in reporter) PMID:24194600
- Ppard: (TS28, RT-PCR); (TS28, knock-in reporter)
- Pparg: (TS28, RT-PCR) PMID:23840343
- Ppbp: (TS28, knock-in reporter) PMID:24194600
- Ppm1a: (TS28, knock-in reporter) PMID:24194600
- Ppm1d: (TS28, RT-PCR) PMID:10756097
- Ppm1f: (TS28, RT-PCR); (TS28, knock-in reporter)
- Ppm1g: (TS28, RT-PCR); (TS28, knock-in reporter)
- Ppp1r11: (TS28, RT-PCR) PMID:17342733
- Ppp1r3b: (TS28, northern) PMID:16949035
- Ppp2cb: (TS28, knock-in reporter) PMID:24194600
- Ppp3r2: (TS28, knock-in reporter) PMID:24194600
- Ppp4r2: (TS28, knock-in reporter) PMID:24194600
- Ppt2: (TS28, knock-in reporter) PMID:24194600
- Pptc7: (TS28, knock-in reporter) PMID:24194600
- Prelp: (TS28, knock-in reporter) PMID:24194600
- Prg3: (TS28, knock-in reporter) PMID:24194600
- Prkab1: (TS28, knock-in reporter) PMID:24194600
- Prkcq: (TS28, knock-in reporter) PMID:24194600
- Prodh: (TS28, knock-in reporter) PMID:24194600
- Prok2: (TS28, RT-PCR) PMID:12746324
- Prokr1: (TS28, RT-PCR) PMID:12746324
- Prokr2: (TS28, RT-PCR) PMID:12746324
- Prpf18: (TS28, knock-in reporter) PMID:24194600
- Prpf38b: (TS28, knock-in reporter) PMID:24194600
- Prr15l: (TS28, knock-in reporter) PMID:24194600
- Prr27: (TS28, knock-in reporter) PMID:24194600
- Prr35: (TS28, knock-in reporter) PMID:24194600
- Prss12: (TS28, RT-PCR)
- Prss16 (serine protease 16 (thymus)): (TS28, knock-in reporter) PMID:24194600
- Prss22: (TS28, RT-PCR) PMID:14583634
- Prss28: (TS28, RT-PCR) PMID:14583634
- Prss30: (TS28, RT-PCR) PMID:14583634
- Prss41: (TS28, RT-PCR) PMID:14583634
- Prune1: (TS28, knock-in reporter) PMID:24194600
- Psap: (TS28, RNA in situ) PMID:7992842
- Psca: (TS28, RNA in situ) PMID:11238029
- Psmf1: (TS28, knock-in reporter) PMID:24194600
- Ptch2: (TS28, knock-in reporter); (TS28, RT-PCR)
- Pten: (TS28, immunohistochemistry) PMID:20194734
- Ptgdr: (TS28, knock-in reporter) PMID:24194600
- Ptger1: (TS28, RT-PCR)
- Ptger2 (prostaglandin E receptor 2 (subtype EP2)): (TS28, knock-in reporter) PMID:24194600
- Ptpmt1 (protein tyrosine phosphatase, mitochondrial 1): (TS28, RT-PCR) PMID:15247229; (TS28, knock-in reporter) PMID:24194600
- Ptpn14: (TS28, knock-in reporter) PMID:24194600
- Ptpn4: (TS28, RT-PCR) PMID:19107198
- Ptpro: (TS28, RT-PCR); (TS28, knock-in reporter)
- Ptprs: (TS28, knock-in reporter) PMID:24194600
- Pum2: (TS28, knock-in reporter) PMID:24194600
- R3hdm1: (TS28, knock-in reporter) PMID:24194600
- Rab23: (TS28, knock-in reporter) PMID:24194600
- Rab32: (TS28, knock-in reporter) PMID:24194600
- Rab4a: (TS28, knock-in reporter) PMID:24194600
- Rabl2: (TS28, knock-in reporter) PMID:24194600
- Rabl6: (TS28, knock-in reporter) PMID:24194600
- Rad9a (RAD9 checkpoint clamp component A): (TS28, knock-in reporter) PMID:24194600
- Raf1: (TS28, northern) PMID:1690378
- Ranbp2: (TS28, knock-in reporter) PMID:24194600
- Rara: (TS28, RNase protection) PMID:8388780
- Rarb: (TS28, RNase protection) PMID:8388780
- Rarg: (TS28, RNase protection) PMID:8388780
- Rassf8: (TS28, knock-in reporter) PMID:24194600
- Rbm34: (TS28, knock-in reporter) PMID:24194600
- Rbms1: (TS28, knock-in reporter) PMID:24194600
- Rcc2: (TS28, knock-in reporter) PMID:24194600
- Rcn3: (TS28, knock-in reporter) PMID:24194600
- Recql4: (TS28, knock-in reporter) PMID:24194600
- Retsat: (TS28, knock-in reporter) PMID:24194600
- Rexo2: (TS28, knock-in reporter) PMID:24194600
- Rfx6: (TS28, knock-in reporter) PMID:24194600
- Rfx8: (TS28, knock-in reporter) PMID:24194600
- Rgcc: (TS28, knock-in reporter) PMID:24194600
- Rgs2: (TS28, RT-PCR)
- Rgs4: (TS28, RT-PCR); (TS28, knock-in reporter)
- Rgs5: (TS28, knock-in reporter); (TS28, RT-PCR)
- Rhbdl1: (TS28, knock-in reporter) PMID:24194600
- Rhpn1: (TS28, knock-in reporter) PMID:24194600
- Ric8b: (TS28, knock-in reporter) PMID:24194600
- Rimoc1: (TS28, knock-in reporter) PMID:24194600
- Rims3: (TS28, knock-in reporter) PMID:24194600
- Riok2: (TS28, knock-in reporter) PMID:24194600
- Ripk3: (TS28, knock-in reporter) PMID:24194600
- Rln1: (TS28, knock-in reporter) PMID:24194600
- Rln3: (TS28, knock-in reporter) PMID:24194600
- Rmp64: (TS28, knock-in reporter) PMID:24194600
- Rnaset2b: (TS28, knock-in reporter) PMID:24194600
- Rnd3 (Rho family GTPase 3): (TS28, RT-PCR) PMID:23630292
- Rnf10: (TS28, knock-in reporter) PMID:24194600
- Rnf121: (TS28, knock-in reporter) PMID:24194600
- Rnf186 (ring finger protein 186): (TS28, knock-in reporter) PMID:24194600
- Rnf225: (TS28, knock-in reporter) PMID:24194600
- Rnft2: (TS28, knock-in reporter) PMID:24194600
- Robo4: (TS28, knock-in reporter) PMID:24194600
- Rp9: (TS28, knock-in reporter) PMID:24194600
- Rpl7l1: (TS28, knock-in reporter) PMID:24194600
- Rprd1b: (TS28, western) PMID:22264791
- Rps19bp1: (TS28, knock-in reporter) PMID:24194600
- Rptor: (TS28, knock-in reporter) PMID:24194600
- Rrm1: (TS28, knock-in reporter) PMID:24194600
- Rsph1: (TS28, knock-in reporter) PMID:24194600
- Rspo1: (TS28, knock-in reporter) PMID:24194600; (TS28, RNA in situ); 1 more
- Rspo3: (TS28, RNA in situ)
- Rspo4: (TS28, RNA in situ); (TS28, RNA in situ) PMID:21936019
- Rtn4r: (TS28, knock-in reporter) PMID:24194600
- Rtraf: (TS28, knock-in reporter) PMID:24194600
- Rufy3: (TS28, knock-in reporter) PMID:24194600
- Rundc3a: (TS28, knock-in reporter) PMID:24194600
- Rxfp1: (TS28, RT-PCR) PMID:15256493
- Rxfp2: (TS28, RT-PCR) PMID:15256493
- S100a6: (TS28, knock-in reporter) PMID:24194600
- S1pr4: (TS28, RT-PCR)
- Samd9l: (TS28, RT-PCR) PMID:21412262
- Saxo4: (TS28, knock-in reporter) PMID:24194600
- Saxo5 (stabilizer of axonemal microtubules 5): (TS28, knock-in reporter) PMID:24194600
- Scarb1: (TS28, knock-in reporter) PMID:24194600
- Scart2: (TS28, knock-in reporter) PMID:24194600
- Scn11a: (TS28, RT-PCR)
- Scn9a: (TS28, knock-in reporter); (TS28, RT-PCR)
- Sds: (TS28, RT-PCR) PMID:15757516
- Sdsl: (TS28, RT-PCR) PMID:15757516
- Sema5a: (TS28, knock-in reporter); (TS28, RT-PCR)
- Sema6c: (TS28, knock-in reporter); (TS28, RT-PCR)
- Septin5: (TS28, knock-in reporter) PMID:24194600
- Serpinb11: (TS28, RT-PCR) PMID:17562709
- Serpinf1: (TS28, knock-in reporter) PMID:24194600
- Sertad4b: (TS28, knock-in reporter) PMID:24194600
- Sfrp1: (TS28, western) PMID:18371946; (TS28, knock-in reporter) PMID:18371946
- Sgpl1: (TS28, knock-in reporter) PMID:24194600
- Sh2d7: (TS28, knock-in reporter) PMID:24194600
- Shf: (TS28, knock-in reporter) PMID:24194600
- Shh: (TS28, RT-PCR) PMID:25362352
- Shisa4: (TS28, knock-in reporter) PMID:24194600
- Sidt1: (TS28, knock-in reporter) PMID:24194600
- Siglec1: (TS28, knock-in reporter) PMID:24194600
- Siglec15 (sialic acid binding Ig-like lectin 15): (TS28, RT-PCR) PMID:30833750
- Sigmar1: (TS28, knock-in reporter) PMID:24194600
- Sik1: (TS28, knock-in reporter) PMID:24194600
- Sirpa: (TS28, knock-in reporter) PMID:24194600
- Slc10a2: (TS28, knock-in reporter) PMID:24194600
- Slc10a4: (TS28, knock-in reporter) PMID:24194600
- Slc17a9: (TS28, knock-in reporter) PMID:24194600
- Slc18a1: (TS28, RT-PCR); (TS28, knock-in reporter)
- Slc22a12: (TS28, RT-PCR)
- Slc25a21: (TS28, RT-PCR) PMID:19825180
- Slc25a24: (TS28, knock-in reporter) PMID:24194600
- Slc25a25: (TS28, knock-in reporter) PMID:24194600
- Slc25a3 (solute carrier family 25 (mitochondrial carrier, phosphate carrier), member 3): (TS28, knock-in reporter) PMID:24194600
- Slc29a4 (solute carrier family 29 (nucleoside transporters), member 4): (TS28, knock-in reporter) PMID:24194600
- Slc2a2: (TS28, knock-in reporter) PMID:24194600
- Slc35b4: (TS28, knock-in reporter) PMID:24194600
- Slc35d1: (TS28, knock-in reporter) PMID:24194600
- Slc39a4: (TS28, knock-in reporter) PMID:24194600
- Slc39a7 (solute carrier family 39 (zinc transporter), member 7): (TS28, knock-in reporter) PMID:24194600
- Slc47a2: (TS28, knock-in reporter) PMID:24194600
- Slc6a11: (TS28, RT-PCR)
- Slc6a5: (TS28, knock-in reporter) PMID:24194600
- Slc6a9: (TS28, knock-in reporter); (TS28, RT-PCR)
- Slc7a8: (TS28, RT-PCR)
- Slc9a6: (TS28, RT-PCR)
- Slfn1: (TS28, knock-in reporter) PMID:24194600
- Slurp1: (TS28, knock-in reporter) PMID:24194600
- Smagp: (TS28, knock-in reporter) PMID:24194600
- Smarcad1: (TS28, knock-in reporter) PMID:24194600
- Smarcd2: (TS28, knock-in reporter) PMID:24194600
- Smim11: (TS28, knock-in reporter) PMID:24194600
- Smurf1: (TS28, knock-in reporter) PMID:24194600
- Snai2: (TS28, knock-in reporter) PMID:24194600
- Snai3: (TS28, knock-in reporter) PMID:24194600
- Snph: (TS28, knock-in reporter) PMID:24194600
- Snx22: (TS28, knock-in reporter) PMID:24194600
- Snx27: (TS28, knock-in reporter) PMID:24194600
- Sobp (sine oculis binding protein): (TS28, RT-PCR) PMID:18579736
- Socs1: (TS28, knock-in reporter) PMID:24194600
- Sorl1 (sortilin-related receptor, LDLR class A repeats-containing): (TS28, knock-in reporter) PMID:24194600
- Sort1: (TS28, knock-in reporter) PMID:24194600
- Sox10 (SRY (sex determining region Y)-box 10): (TS28, knock-in reporter) PMID:24194600
- Sparcl1: (TS28, RT-PCR) PMID:22927397
- Spast: (TS28, knock-in reporter) PMID:24194600
- Spata22: (TS28, knock-in reporter) PMID:24194600
- Sprr1a (small proline-rich protein 1A): (TS28, RNA in situ)
- Sptbn2: (TS28, knock-in reporter) PMID:24194600
- Srd5a2: (TS28, RNA in situ)
- Srprb: (TS28, knock-in reporter) PMID:24194600
- Srsf11: (TS28, knock-in reporter) PMID:24194600
- Ssbp2: (TS28, knock-in reporter) PMID:24194600
- Sst: (TS28, knock-in reporter) PMID:24194600
- Sstr1: (TS28, RT-PCR)
- St14: (TS28, knock-in reporter) PMID:24194600
- Stard10: (TS28, knock-in reporter) PMID:24194600
- Stc1: (TS28, northern) PMID:9794484
- Sting1: (TS28, knock-in reporter) PMID:24194600
- Stra6l (STRA6-like): (TS28, knock-in reporter) PMID:24194600
- Strn4: (TS28, knock-in reporter) PMID:24194600
- Stx1a (syntaxin 1A (brain)): (TS28, knock-in reporter) PMID:24194600
- Stxbp5l: (TS28, knock-in reporter) PMID:24194600
- Sugt1: (TS28, knock-in reporter) PMID:24194600
- Sult2a1: (TS28, RT-PCR) PMID:12639899
- Sult2b1: (TS28, RT-PCR) PMID:12639899
- Sumf1: (TS28, knock-in reporter) PMID:24194600
- Sun2: (TS28, knock-in reporter) PMID:24194600
- Syne3 (spectrin repeat containing, nuclear envelope family member 3): (TS28, knock-in reporter) PMID:24194600
- Synm: (TS28, knock-in reporter) PMID:24194600
- Synrg: (TS28, knock-in reporter) PMID:24194600
- Tac4: (TS28, RT-PCR) PMID:12383518
- Taf6: (TS28, knock-in reporter) PMID:24194600
- Tango6 (transport and golgi organization 6): (TS28, knock-in reporter) PMID:24194600
- Tarbp1: (TS28, knock-in reporter) PMID:24194600
- Tatdn2 (TatD DNase domain containing 2): (TS28, knock-in reporter) PMID:24194600
- Tbc1d1 (TBC1 domain family, member 1): (TS28, knock-in reporter) PMID:24194600
- Tbr1: (TS28, knock-in reporter) PMID:24194600
- Tcaim: (TS28, knock-in reporter) PMID:24194600
- Tdo2: (TS28, knock-in reporter) PMID:24194600
- Tek: (TS28, knock-in reporter) PMID:24194600
- Tent4a: (TS28, knock-in reporter) PMID:24194600
- Terb1: (TS28, knock-in reporter) PMID:24194600
- Tet1: (TS28, RNA in situ) PMID:23920106
- Tet3: (TS28, RNA in situ) PMID:23920106
- Tfap2a (transcription factor AP-2, alpha): (TS28, RT-PCR) PMID:7555706
- Tfap2b: (TS28, RT-PCR) PMID:7555706
- Tfap4: (TS28, knock-in reporter) PMID:24194600
- Tfec: (TS28, knock-in reporter) PMID:24194600
- Tgfbr1: (TS28, RT-PCR); (TS28, knock-in reporter)
- Tgm2: (TS28, RT-PCR) PMID:15857675
- Tgm3: (TS28, knock-in reporter) PMID:24194600
- Tha1: (TS28, RT-PCR) PMID:15757516
- Thbd: (TS28, knock-in reporter) PMID:24194600
- Thbs4: (TS28, RT-PCR)
- Tlr2: (TS28, RT-PCR)
- Tm4sf4: (TS28, knock-in reporter) PMID:24194600
- Tmbim7 (transmembrane BAX inhibitor motif containing 7): (TS28, knock-in reporter) PMID:24194600
- Tmed10: (TS28, knock-in reporter) PMID:24194600
- Tmeff2: (TS28, knock-in reporter) PMID:22828515
- Tmem106b: (TS28, knock-in reporter) PMID:24194600
- Tmem174: (TS28, knock-in reporter) PMID:24194600
- Tmem184b: (TS28, knock-in reporter) PMID:24194600
- Tmem237: (TS28, knock-in reporter) PMID:24194600
- Tmem248: (TS28, knock-in reporter) PMID:24194600
- Tmem43: (TS28, knock-in reporter) PMID:24194600
- Tmem51: (TS28, knock-in reporter) PMID:24194600
- Tmprss11a: (TS28, RT-PCR)
- Tmprss11b: (TS28, knock-in reporter) PMID:24194600
- Tmprss13: (TS28, RT-PCR)
- Tmprss2: (TS28, RT-PCR) PMID:16428450; (TS28, northern) PMID:11169526; 1 more
- Tmtc3: (TS28, knock-in reporter) PMID:24194600
- Tmtc4: (TS28, knock-in reporter) PMID:24194600
- Tnfrsf17: (TS28, knock-in reporter) PMID:24194600
- Tnfrsf1a: (TS28, knock-in reporter) PMID:24194600
- Tnfsf10: (TS28, knock-in reporter) PMID:24194600
- Tnpo2: (TS28, knock-in reporter) PMID:24194600
- Tomm6: (TS28, knock-in reporter) PMID:24194600
- Tor1aip1: (TS28, knock-in reporter) PMID:24194600
- Tox: (TS28, knock-in reporter) PMID:24194600
- Tpp1 (tripeptidyl peptidase I): (TS28, RT-PCR)
- Tprg1: (TS28, RT-PCR) PMID:18256694
- Tprg1l: (TS28, RT-PCR) PMID:18256694
- Tpsab1: (TS28, RT-PCR) PMID:14583634
- Tpsb2: (TS28, RT-PCR) PMID:14583634
- Trappc2b: (TS28, knock-in reporter) PMID:24194600
- Trib1 (tribbles pseudokinase 1): (TS28, knock-in reporter) PMID:24194600
- Trib2: (TS28, knock-in reporter) PMID:24194600
- Trim3: (TS28, knock-in reporter) PMID:24194600
- Trim30b: (TS28, knock-in reporter) PMID:24194600
- Trim39: (TS28, knock-in reporter) PMID:24194600
- Trim50: (TS28, knock-in reporter) PMID:24194600
- Trim59: (TS28, knock-in reporter) PMID:24194600
- Trp63: (TS28, immunohistochemistry) PMID:23620512; (TS28, RT-PCR) PMID:18256694
- Trpc6: (TS28, knock-in reporter) PMID:24194600
- Tspo: (TS28, RT-PCR) PMID:14630713
- Tspyl1: (TS28, northern) PMID:9730615
- Tst: (TS28, knock-in reporter) PMID:24194600
- Tulp3: (TS28, knock-in reporter) PMID:24194600
- Tunar (Tcl1 upstream neural differentiation associated RNA): (TS28, RT-PCR) PMID:35036403
- Twsg1: (TS28, RT-PCR)
- Txk: (TS28, knock-in reporter) PMID:24194600
- Tyms: (TS28, knock-in reporter) PMID:24194600
- Ubd: (TS28, knock-in reporter) PMID:24194600
- Ube2b: (TS28, knock-in reporter) PMID:24194600
- Ube2e2 (ubiquitin-conjugating enzyme E2E 2): (TS28, knock-in reporter) PMID:24194600
- Ube2g1: (TS28, knock-in reporter) PMID:24194600
- Ube2j1: (TS28, knock-in reporter) PMID:24194600
- Ube3c: (TS28, knock-in reporter) PMID:24194600
- Ubp1: (TS28, knock-in reporter) PMID:24194600
- Ubxn2a: (TS28, knock-in reporter) PMID:24194600
- Ubxn7: (TS28, knock-in reporter) PMID:24194600
- Uchl1: (TS28, knock-in reporter); (TS28, RT-PCR)
- Unc119: (TS28, knock-in reporter) PMID:24194600
- Unc119b: (TS28, knock-in reporter) PMID:24194600
- Unc13b: (TS28, knock-in reporter) PMID:24194600
- Uqcrq: (TS28, knock-in reporter) PMID:24194600
- Usp22: (TS28, knock-in reporter) PMID:24194600
- Usp3: (TS28, knock-in reporter) PMID:24194600
- Usp38: (TS28, knock-in reporter) PMID:24194600
- Uts2: (TS28, knock-in reporter) PMID:24194600
- Uts2b: (TS28, knock-in reporter) PMID:24194600
- Vegfa: (TS28, RT-PCR) PMID:12746324
- Vps13d: (TS28, knock-in reporter) PMID:24194600
- Vps39: (TS28, knock-in reporter) PMID:24194600
- Vps4a: (TS28, knock-in reporter) PMID:24194600
- Vps9d1: (TS28, knock-in reporter) PMID:24194600
- Vsir: (TS28, knock-in reporter) PMID:24194600
- Vtcn1: (TS28, RT-PCR) PMID:12920180
- Vti1a: (TS28, knock-in reporter) PMID:24194600
- Wbp1l: (TS28, knock-in reporter) PMID:24194600
- Wdr1: (TS28, knock-in reporter) PMID:24194600
- Wdr19: (TS28, northern) PMID:12906858
- Wdr59: (TS28, knock-in reporter) PMID:24194600
- Wfdc1: (TS28, knock-in reporter) PMID:24194600
- Wif1: (TS28, RNA in situ)
- Wnt10a: (TS28, RNA in situ)
- Wnt10b: (TS28, RNA in situ) PMID:22898663; (TS28, RNA in situ) PMID:21936019; 2 more
- Wnt11: (TS28, knock-in reporter) PMID:24194600
- Wnt16: (TS28, RNA in situ)
- Wnt2: (TS28, RNA in situ)
- Wnt2b: (TS28, RNA in situ)
- Wnt3a: (TS28, RNA in situ)
- Wnt4: (TS28, RNA in situ) PMID:21936019; (TS28, RNA in situ)
- Wnt5a: (TS28, RNA in situ)
- Wnt5b: (TS28, RNA in situ)
- Wnt6: (TS28, RNA in situ)
- Wnt7b: (TS28, RNA in situ)
- Wnt9a: (TS28, RNA in situ)
- Wtip: (TS28, knock-in reporter) PMID:24194600
- Wwox: (TS28, immunohistochemistry) PMID:17360458; (TS28, western) PMID:17360458
- Yju2 (YJU2 splicing factor): (TS28, knock-in reporter) PMID:24194600
- Yod1: (TS28, knock-in reporter) PMID:24194600
- Ypel3: (TS28, knock-in reporter) PMID:24194600
- Zbtb5: (TS28, knock-in reporter) PMID:24194600
- Zdhhc3 (zinc finger, DHHC domain containing 3): (TS28, knock-in reporter) PMID:24194600
- Zfp106 (zinc finger protein 106): (TS28, northern) PMID:27418600
- Zfp111: (TS28, knock-in reporter) PMID:24194600
- Zfp142: (TS28, knock-in reporter) PMID:24194600
- Zfp148: (TS28, knock-in reporter) PMID:24194600
- Zfp207: (TS28, knock-in reporter) PMID:24194600
- Zfp235: (TS28, knock-in reporter) PMID:24194600
- Zfp395: (TS28, knock-in reporter) PMID:24194600
- Zfp459: (TS28, knock-in reporter) PMID:24194600
- Zfp580: (TS28, knock-in reporter) PMID:24194600
- Zfp609: (TS28, knock-in reporter) PMID:24194600
- Zfp871 (zinc finger protein 871): (TS28, knock-in reporter) PMID:24194600
- Zfyve21: (TS28, knock-in reporter) PMID:24194600
- Zhx3: (TS28, knock-in reporter) PMID:24194600
- Zscan21: (TS28, knock-in reporter) PMID:24194600
- Zswim5 (zinc finger SWIM-type containing 5): (TS28, knock-in reporter) PMID:24194600
- Zzef1 (zinc finger, ZZ-type with EF hand domain 1): (TS28, knock-in reporter) PMID:24194600

Further genes annotated to more specific terms (95):
- Ror2 (receptor tyrosine kinase-like orphan receptor 2)
- Sbp (spermine binding protein)
- Aldh1a1 (aldehyde dehydrogenase family 1, subfamily A1)
- Itga6 (integrin alpha 6)
- Rnf187 (ring finger protein 187)
- Myh11 (myosin, heavy polypeptide 11, smooth muscle)
- Defb50 (defensin beta 50)
- Ddr2 (discoidin domain receptor family, member 2)
- F2rl1 (F2R like trypsin receptor 1)
- Ar (androgen receptor)
- Th (tyrosine hydroxylase)
- Brd2 (bromodomain containing 2)
- Rac1 (Rac family small GTPase 1)
- Mbd4 (methyl-CpG binding domain protein 4)
- Atp6v1f (ATPase, H+ transporting, lysosomal V1 subunit F)
- Hpn (hepsin)
- Tgm4 (transglutaminase 4 (prostate))
- Krt7 (keratin 7)
- Rdh10 (retinol dehydrogenase 10 (all-trans))
- Tgfb2 (transforming growth factor, beta 2)
- Spink1 (serine peptidase inhibitor, Kazal type 1)
- Cxadr (coxsackie virus and adenovirus receptor)
- Chd2 (chromodomain helicase DNA binding protein 2)
- Fzd7 (frizzled class receptor 7)
- Nkd1 (naked cuticle 1)
- Rhoa (ras homolog family member A)
- Ror1 (receptor tyrosine kinase-like orphan receptor 1)
- Itga4 (integrin alpha 4)
- Snai1 (snail family zinc finger 1)
- Wnt8a (WNT family member 8A)
- Mif (macrophage migration inhibitory factor (glycosylation-inhibiting factor))
- Ptk2 (PTK2 protein tyrosine kinase 2)
- Plac8 (placenta-specific 8)
- Hdac2 (histone deacetylase 2)
- Cd44 (CD44 antigen)
- Myc (Myc proto-oncogene, bHLH transcription factor)
- Aicda (activation-induced cytidine deaminase)
- Pms2 (PMS1 homolog2, mismatch repair system component)
- Aldh1a2 (aldehyde dehydrogenase family 1, subfamily A2)
- Tubg1 (tubulin, gamma 1)
- Eaf2 (ELL associated factor 2)
- Plau (plasminogen activator, urokinase)
- Grhl2 (grainyhead like transcription factor 2)
- Sulf1 (sulfatase 1)
- Krt20 (keratin 20)
- Bmp2 (bone morphogenetic protein 2)
- Wt1 (WT1 transcription factor)
- Pbsn (probasin)
- Kremen1 (kringle containing transmembrane protein 1)
- Lrp6 (low density lipoprotein receptor-related protein 6)
- Itga3 (integrin alpha 3)
- Axin1 (axin 1)
- Txnl1 (thioredoxin-like 1)
- Tdg (thymine DNA glycosylase)
- Actg2 (actin, gamma 2, smooth muscle, enteric)
- Pate14 (prostate and testis expressed 14)
- Tet2 (tet methylcytosine dioxygenase 2)
- Msh2 (mutS homolog 2)
- Lgr5 (leucine rich repeat containing G protein coupled receptor 5)
- Baz2a (bromodomain adjacent to zinc finger domain, 2A)
- Fgf9 (fibroblast growth factor 9)
- Rnase1 (ribonuclease, RNase A family, 1 (pancreatic))
- Mmp9 (matrix metallopeptidase 9)
- Pdgfrb (platelet derived growth factor receptor, beta polypeptide)
- Col1a1 (collagen, type I, alpha 1)
- Erg (ETS transcription factor)
- Sfrp2 (secreted frizzled-related protein 2)
- Hs6st1 (heparan sulfate 6-O-sulfotransferase 1)
- Smug1 (single-strand selective monofunctional uracil DNA glycosylase)
- Tgfb3 (transforming growth factor, beta 3)
- Twist2 (twist basic helix-loop-helix transcription factor 2)
- Hs6st2 (heparan sulfate 6-O-sulfotransferase 2)
- Tubg2 (tubulin, gamma 2)
- Itln1 (intelectin 1 (galactofuranose binding))
- Tgfb1 (transforming growth factor, beta 1)
- Mapk8 (mitogen-activated protein kinase 8)
- Ramp2 (receptor (calcitonin) activity modifying protein 2)
- Pcdh1 (protocadherin 1)
- Zeb2 (zinc finger E-box binding homeobox 2)
- Ung (uracil DNA glycosylase)
- Apobec3 (apolipoprotein B mRNA editing enzyme, catalytic polypeptide 3)
- Sema3c (sema domain, immunoglobulin domain (Ig), short basic domain, secreted, (semaphorin) 3C)
- Ilf3 (interleukin enhancer binding factor 3)
- Stk16 (serine/threonine kinase 16)
- Pelo (pelota mRNA surveillance and ribosome rescue factor)
- Wdr77 (WD repeat domain 77)
- 9530002B09Rik (RIKEN cDNA 9530002B09 gene)
- Hdac3 (histone deacetylase 3)
- Ctnnb1 (catenin beta 1)
- Etv1 (ets variant 1)
- Mmp2 (matrix metallopeptidase 2)
- Aldh1a3 (aldehyde dehydrogenase family 1, subfamily A3)
- Acta2 (actin alpha 2, smooth muscle, aorta)
- Grm7 (glutamate receptor, metabotropic 7)
- Lmo4 (LIM domain only 4)
